# ZNF595 (zinc finger protein 595)

Organism: Homo sapiens
Source: ChEA3 tissue library, adipose
Content: genes co-expressed with the factor in samples of this tissue

Co-expressed genes (300):
ZNF141, FBXL20, PHF3, ZNF791, BDP1, USF3, PCM1, ZNF470, ZNF674, ZNF737, ANKRD20A19P, ZNF891, SHPRH, MBD5, ZNF790, ZNF562, BAZ2B, ZNF708, ZNF714, ZNF91, ZNF606, PXYLP1, ALMS1, ZNF493, MCPH1,
ZNF675, SMAD2, TTC21B, ZNF280D, EYS, TEX9, AVL9, ZNF585B, NPAT, ZNF347, CCDC30, CTCFL, ZNF407, KIAA0586, KMT2A, RP11-10O17.1, EPC1, MAP3K13, AGO3, AK9, CEP350, DPY19L2P2, ZNF782, SCAI, UBN2,
ZNF264, MPV17L, MTPAP, VPS13B, CYP20A1, DNAL1, CAPS2, HTN1, CFAP251, ZNF273, ALG11, ZNF780A, ZNF431, TET1, ZNF808, HOOK3, DIP2C-AS1, ZC3H6, CPLANE1, GLB1L3, CCDC90B, ASB3, KIF6, ANKRD36B, GOLGB1,
GALR1, CTD-2554C21.2, ICE1, SLFN12L, ZNF555, GPATCH2L, WHAMMP3, MGA, DRC8, LRRC74B, ZNF394, ZNF292, MAGI2, HELZ, KCNV1, TBC1D32, SPEF2, ZNF549, RP11-124L9.2, TRIP11, LRP2BP, NOPCHAP1, ABI2, TRMT9B, ZNF765,
AFG2A, NFX1, SRFBP1, ZNF660, CYP3A5, PATE4, USP8, MEIOC, LRIG2, ZNF814, GAB1, AKAP9, QSER1, STK3, MDM4, TYW5, CCDC171, PCDHGA6, XRCC2, PLEKHA5, CNOT4, ASH1L, MLH3, TUT4, ZNF713,
AAK1, MCM9, RPAP2, NBPF9, EFCAB6, C12orf60, RP11-274B21.1, GIGYF2, AKR1B15, RAB3IP, CYB5R5, THAP6, MTRFR, GADL1, SHISA9, ZNF208, SCAND2P, ZCCHC7, ZC3H8, ZNF490, KIAA2012, ZNF670-ZNF695, ERCC6L2, BRWD1, GSTO2,
ZNF611, TMEM236, ANKRD20A3P, ZNF773, MYCBP2, KMT2C, TOGARAM1, CEP152, TCAF2, DDHD1, PDE6A, RPS6KA5, XPNPEP3, CLASP1, TPH2, ZNF429, SLC60A2, KAT6B, BOD1L1, RP11-9J18.1, CCDC144A, ARHGEF9, RP11-551L14.4, ZNF571, NSD3,
CDKL5, FGF13, DIAPH2, ZNF486, ZNF667, POTEC, ATP10B, ABCC9, ZNF665, DENND2C, DLEU1, ZNF626, INTU, NF1, NIPBL, MAML2, ACSM2A, PUS7L, ZNF462, SOX5, TULP4, ZBTB25, SCAPER, CFAP69, POU2F1,
ANKRD36BP2, ZNF483, TSEN2, ATP6V0A2, ELK4, CCDC122, HELB, ZNF519, BPTF, RDH16, CSPP1, LRRC37A3, CLASP2, ZNF7, C4BPB, CHD9, FBXL2, SPDYE16, BRAF, CCDC148, FAM47E, BRD10, ERVW-1, ZNF780B, INO80D,
KANSL1L, SBF2, KAT6A, ZNF587, ERVFRD-1, CCDC91, CYB5R4, HSD17B2, REL, ZNF451, XRN1, PRDM2, PHC3, ADCY2, MAPKAPK5, ZNF471, RBM28, NIN, ZC3H14, PGM5P2, RUNX1T1, UTRN, SLC27A5, PCDH9, AC008072.1,
CEP128, KYNU, KDM5A, ESR2, SPINK9, CCDC169, ODF2L, ATAD2B, SBNO1, OLA1P3, WDPCP, SRGAP3, TET2, EFHC1, SFT2D2, ATXN7, ZBTB37, LIN54, GOLGA8R, INO80C, ARL17B, PPIP5K2, ZNF200, IGFL4, PCDHA10,
NWD1, TTC34, RP11-386I23.1, PRDM5, ZNF81, CTD-2311M21.2, KCNB1, XYLB, LDHAL6CP, CCDC125, POLK, ZNF283, CSMD3, UNC80, PRRC2C, SPIB, CDK12, CCL28, TRDMT1, ZNF766, UGT1A1, MYLK3, ZNF321P, ZFHX4, ZSCAN30
